# NORETHYNODREL

Organism: Homo sapiens
Source: Probes & Drugs

Targets (14):
- ABCB11 (ATP binding cassette subfamily B member 11): biochemical pActivity 4.35
- ADORA3 (adenosine A3 receptor): biochemical pActivity 5.0
- ADRA1A (adrenoceptor alpha 1A): cellular pActivity 4.76
- ALOX15 (arachidonate 15-lipoxygenase): biochemical pActivity 4.6
- AR (androgen receptor): biochemical pActivity 7.52
- CHRM1 (cholinergic receptor muscarinic 1): cellular pActivity 5.56
- CYP3A4 (cytochrome P450 family 3 subfamily A member 4): biochemical pActivity 4.5
- ESR1 (estrogen receptor 1): biochemical pActivity 6.99
- MAPT (microtubule associated protein tau): biochemical pActivity 4.4
- PDE3A (phosphodiesterase 3A): biochemical pActivity 4.63
- PGR (progesterone receptor): agonist; biochemical pActivity 7.6; drug target
- PTGS1 (prostaglandin-endoperoxide synthase 1): biochemical pActivity 4.93
- SLC6A4 (solute carrier family 6 member 4): biochemical pActivity 6.74
- TBXA2R (thromboxane A2 receptor): cellular pActivity 4.62
